Organism: Homo sapiens
Source: Gene Ontology annotations
Aspect: molecular function
Evidence codes: IEA electronic annotation

Genes annotated directly (2):
- PCYOX1L (prenylcysteine oxidase 1 like): enables, IEA
- PCYOX1 (prenylcysteine oxidase 1): enables, IEA

Further genes annotated to more specific terms (9):
- ERO1B (endoplasmic reticulum oxidoreductase 1 beta)
- QSOX1 (quiescin sulfhydryl oxidase 1)
- SUMF1 (sulfatase modifying factor 1)
- QSOX2 (quiescin sulfhydryl oxidase 2)
- SUOX (sulfite oxidase)
- SELENBP1 (selenium binding protein 1)
- P4HB (prolyl 4-hydroxylase subunit beta)
- GFER (growth factor, augmenter of liver regeneration)
- ERO1A (endoplasmic reticulum oxidoreductase 1 alpha)

GO term: oxidoreductase activity, acting on a sulfur group of donors, oxygen as acceptor
Catalysis of an oxidation-reduction (redox) reaction in which a sulfur-containing group acts as a hydrogen or electron donor and reduces oxygen.
Identifier: GO:0016670
Synonyms: oxidoreductase activity, acting on sulphur group of donors, oxygen as acceptor
Parent terms: is a oxidoreductase activity, acting on a sulfur group of donors
Child terms with annotated genes: prenylcysteine oxidase activity (2); sulfite oxidase activity (1); thiol oxidase activity (6); methanethiol oxidase activity (1); formylglycine-generating oxidase activity (1)
